Organism: Macaca mulatta
Source: Gene Ontology annotations
Aspect: molecular function
Evidence codes: IBA biological aspect of ancestor; IEA electronic annotation

Genes annotated directly (3):
- RIT2 (Ras like without CAAX 2): enables, IEA
- SH3BP1 (SH3 domain binding protein 1): enables, IEA
- TREM2: enables, IEA

Genes annotated directly: enables, IEA; IBA (12):
SEMA4G, SEMA3B, SEMA5A, SEMA5B, SEMA4F, SEMA6C, SEMA6B, SEMA3E, SEMA4D, SEMA6D, SEMA7A, SEMA6A

Genes annotated directly: enables, IBA; IEA (8):
SEMA3A, SEMA3C, SEMA3D, SEMA3F, SEMA3G, SEMA4A, SEMA4B, SEMA4C

GO term: semaphorin receptor binding
Binding to a semaphorin receptor.
Identifier: GO:0030215
Parent terms: is a signaling receptor binding
